# clathrin adaptor complex

Organism: Homo sapiens
Source: miEAA, miRPathDB GO Cellular component mature

microRNAs (6):
hsa-miR-1-3p, hsa-miR-214-3p, hsa-miR-3153, hsa-miR-34a-5p, hsa-miR-6733-5p, hsa-miR-6739-5p
